# MMAc

Organism: Homo sapiens
Source: Enrichr library DepMap CRISPR GeneDependency CellLines 2023
Set type: genes whose CRISPR knockout reduces the fitness of a cancer cell line
Resource: https://depmap.org/

Genes (285):
AAAS, ACD, AGAP2, AIFM1, AKIRIN1, ALG10B, ARF6, ARHGAP11A, ARL4D, ARPC2, ASNS, ASPRV1, ATP5MC1, ATP5MG, ATXN10, BAP1, BARD1, BOLA3, BRAF, BRCA2, BRD2, BRMS1, BTAF1, C9orf78, CAMLG,
CBLL1, CCDC12, CCDC144A, CCDC6, CCL7, CCNC, CD2BP2, CDIN1, CHD8, CHTF18, CIT, CLCC1, CNOT7, COP1, CRAMP1, CTAGE9, CTC1, CTDNEP1, CXXC1, CYB5R4, DCAF15, DCTN1, DDA1, DDI2, DDN,
DICER1, DLST, DMRTC2, DPH1, DPPA5, DRAP1, DSCC1, DUSP10, DUSP4, EGR2, EHMT2, EIF2AK4, EIF4E2, EIF5AL1, EIF5B, ELAVL1, ELOA, EP300, ESCO2, EXOC8, FAAP24, FAM171A2, FAM25A, FANCE, FANCM,
FBLIM1, FBXO42, FCHO2, FERMT2, FGFBP3, FKBP1A, FOXO3, GATAD2A, GCN1, GET1, GET4, GJA3, GMNN, GOLGA6D, GOLGA8N, GOLGA8R, GOT2, GPATCH1, GSDMA, H1-2, H2AC7, H3-3B, H3-4, H3C11, H4C7,
HAPSTR1, HEXIM1, HIKESHI, HMGN1, HNRNPA3, HNRNPR, HSBP1, HSF1, ICMT, INTS10, INTS14, IPPK, IRF4, IRS2, ITGAV, ITGB3, KATNB1, KDM5C, KDM8, KIF14, KIF22, KMT2D, KMT5B, KRABD5, KRT86,
KRTAP10-1, KRTAP4-9, KRTAP9-6, LEO1, LMNB1, LRRC37A2, LRRC37B, LSM12, LST1, MAEA, MAFF, MALL, MAP2K1, MAPK1, MAPRE1, MARCHF9, MCMBP, MDM2, MED19, MED23, MED24, MED25, METTL23, MSL1, MTA2,
MZT2B, NCOA4, NDE1, NDUFA13, NFATC2, NFE2L1, NFRKB, NGLY1, NR2C2AP, NSMCE1, NSMCE2, NSMCE4A, NSRP1, NUP35, NUP58, NUTM2A, OR10C1, OR6B3, OR6C6, OR8A1, ORC3, PCNP, PCNX3, PDCD5, PDCL,
PDCL3, PDS5A, PKN2, PLEKHM1, PMVK, PNKP, POC1A, POLR3D, POM121, PPA2, PPM1D, PPM1G, PPP6C, PPP6R3, PRAMEF18, PRCC, PRDM10, PRDX1, PTK2, PTTG1, PYM1, RAB7A, RANBP1, RBM10, RBM12,
RBSN, RCOR1, RCOR2, RGPD4, RHOA, RHOF, RIC8A, RMI2, RNF168, RPRD1B, RPRD2, RTRAF, SAFB, SAP130, SCG5, SCNM1, SDHA, SDHAF2, SDHB, SHC1, SINHCAF, SLC22A17, SLC25A5, SLC38A2, SLC39A10,
SLC4A7, SLX4, SNAP29, SNRNP48, SOCS3, SOX10, SOX9, SPTSSA, SSX5, STAG2, SUPT3H, TADA1, TADA3, TAF4, TAF6L, TCHP, TEAD1, TEDC2, TEFM, TEN1, TFAP2A, THAP5, THRAP3, TIPRL, TLN1,
TMEM230, TOX4, TPRKB, TRAPPC13, TRIP13, TRMT10C, TRMT6, TRMT61A, TSEN34, TSPYL5, TUBD1, TXNDC9, UBAP2L, UBE2H, UBE2V1, UBIAD1, USP38, UTP14A, VCPIP1, VMA21, VPS29, VPS45, VPS52, VPS54, VWA5B2,
WAC, WAPL, WDR26, WDR73, XAGE3, YEATS2, ZEB2, ZMYND8, ZNF236, ZNF273
